Organism: Homo sapiens
Source: Probes & Drugs

Targets (15):
- CYP1A2 (cytochrome P450 family 1 subfamily A member 2): biochemical pActivity 6.25
- CYP2C19 (cytochrome P450 family 2 subfamily C member 19): biochemical pActivity 5.3
- CYP2C9 (cytochrome P450 family 2 subfamily C member 9): biochemical pActivity 4.85
- CYP2D6 (cytochrome P450 family 2 subfamily D member 6 (gene/pseudogene)): biochemical pActivity 4.5
- CYP3A4 (cytochrome P450 family 3 subfamily A member 4): biochemical pActivity 4.85
- GRM1 (glutamate metabotropic receptor 1): cellular pActivity 6.4
- GRM5 (glutamate metabotropic receptor 5): biochemical pActivity 6.94; cellular pActivity 6.59
- HTT (huntingtin): biochemical pActivity 4.95
- KDM4E (lysine demethylase 4E): biochemical pActivity 4.4
- KMT2A (lysine methyltransferase 2A): biochemical pActivity 4.75
- MAPT (microtubule associated protein tau): biochemical pActivity 4.5
- MEN1 (menin 1): biochemical pActivity 4.75
- NPC1 (NPC intracellular cholesterol transporter 1): biochemical pActivity 5.5
- PRNP (prion protein (Kanno blood group)): cellular pActivity 5.2
- RORC (RAR related orphan receptor C): biochemical pActivity 4.75

Compound: PD182866
